Organism: Mus musculus
Source: DIANA-TarBase v9

Targets supported by qCLASH (163):
Kdm3b, Rrn3, Akt1s1, Pou2af1, Msi2, Usp10, Fam8a1, Hoxd1, Kif2a, Dnaja2, Rbbp4, Sting1, Egr1, Ybx1, Cyb5r1, Gcn1, Orc5, Sesn2, Igbp1, Dcaf12, Larp1, Rab10, Abi2, Plcxd2, Rpl18a,
Gigyf1, Hltf, Ahcyl1, Slc35d1, Tmem120a, Tmub2, Sf3a1, Prmt2ip, Laptm4a, H2-D1, Pptc7, Mta1, Ap3d1, Tnpo3, Baz2a, Etf1, Sez6l, Rapgef6, Ipo4, Mast2, Kdm6a, Taf4b, Bag6, Sec24b, Itpkb,
Sh3pxd2a, Btbd19, Bri3bp, Prr12, Stim2, Ythdf2, Gstt3, Uhrf2, Lrrc58, Uqcrq, Rbm26, Saal1, Tef, Smarcb1, Mrps2, Nufip2, Eaf1, Dock2, Top1, Gars1, Ddx54, Eif3c, Cip2a, Dyrk3, Pip5k1c,
Ppp1ca, Ltb, Shisa5, Gpatch8, Ep300, Dlec1, Wapl, Tcf4, Cherp, Otud4, Cenpx, Tpr, Msto1, Ccna2, Med15, Rint1, Atxn2l, Cdk12, Cd37, Inafm2, Gnai2, B4galnt1, Cmtr1, Ern1, Mybl1,
Srcap, Cd74, Egr2, Anp32e, Rbm33, Eef2, Gclc, Poldip3, Wdhd1, Ddx39b, Hnrnpm, Tmem38b, Zfp36, Atp5po, Vps35l, Nsun3, Rpl8, Mki67, Zfp960, Fubp3, Ubn2, Scaf4, Wdr77, Qars1, Purb,
Eloa, Cr1l, Ylpm1, Copb2, H2ac18, Mycbp, Tlr9, Ranbp2, Abi1, Ankfy1, Arhgef11, Vps25, Atf6, Ifnar1, Hmga1b, Pdcd6, Wbp2, Slit3, Rad23b, Rac2, Mark4, Ube4b, Bsg, mt-Cytb, Serinc3,
Rrp7a, Xpot, Znrf3, Zfp142, Stxbp5, Tsc2, Ftl1, Taldo1, Sf3b2, mt-Atp6, Cd79a, Hsp90ab1, Sap130

microRNA: mmu-miR-296-3p
